GO term: axial mesoderm development
Species: Danio rerio
Database: Gene Ontology annotations
Description: The process whose specific outcome is the progression of the axial mesoderm over time, from its formation to the mature structure. The axial mesoderm includes the prechordal mesoderm and the chordamesoderm. It gives rise to the prechordal plate and to the notochord.
Identifier: GO:0048318
Parent terms: is a mesoderm development
Child terms with annotated genes: axial mesoderm morphogenesis (3)
Aspect: biological process
Evidence codes: IDA direct assay; IMP mutant phenotype

Genes annotated directly (2):
- tbx2b (T-box transcription factor 2b): acts upstream of or within, IDA PMID:10331981
- vsx1 (visual system homeobox 1 homolog, chx10-like): acts upstream of or within, IMP PMID:24296303

Further genes annotated to more specific terms (3):
foxa2, cdh2, foxh1
